# peptidoglycan glycosyltransferase activity

Organism: Macaca mulatta
Source: Gene Ontology annotations
Aspect: molecular function
Evidence codes: IEA electronic annotation

Catalysis of the reaction: [GlcNAc-(1->4)-Mur2Ac(oyl-L-Ala-gamma-D-Glu-L-Lys-D-Ala-D-Ala)](n)-di-trans,octa-cis-undecaprenyl diphosphate + beta-D-GlcNAc-(1->4)-Mur2Ac(oyl-L-Ala-gamma-D-Glu-L-Lys-D-Ala-D-Ala)-di-trans,octa-cis-undecaprenyl diphosphate = [GlcNAc-(1->4)-Mur2Ac(oyl-L-Ala-gamma-D-Glu-L-Lys-D-Ala-D-Ala)](n+1)-di-trans-octa-cis-undecaprenyl diphosphate + di-trans,octa-cis-undecaprenyl diphosphate + H+.

Genes annotated directly (1):
- CSGALNACT1 (chondroitin sulfate N-acetylgalactosaminyltransferase 1): enables, IEA

Identifier: GO:0008955
Parent terms: is a hexosyltransferase activity
